Organism: Homo sapiens
Source: ChEA3 tissue library, other lower GI
Content: genes co-expressed with the factor in samples of this tissue

Co-expressed genes (300):
STK32A, NSMCE4A, AFG2B, STAC, IL12B, CUZD1, RP3-378P9.2, ALKBH1, FAF1, ZDHHC23, ZNF708, WNT3, APOBEC4, TIGD4, RP11-89K10.2, TMTC4, GPR75, UTP14C, THNSL1, AC136289.1, ZNF443, NDUFA5, METTL18, VEZT, PEX7,
ZNF439, EED, SS18L1, ASB14, FSD1L, AFTPH, ZNF14, FBXO8, ZNF607, GPBP1, IQCB1, ZNF214, SNX14, TARS3, CCDC15, KRT8P49, USP6, RCBTB2, ZNF572, BIVM, RINT1, DCUN1D4, NFYB, ORMDL1, PPM1A,
CEP95, CDRT4, ZNF112, SLC66A3, ZKSCAN4, ECHDC1, GYPE, ZNF597, SLC24A5, CYB5D1, RPE, RAP2B, AP000295.9, RFC3, IL17RB, RDH14, ZNF671, FUT9, ARHGAP42, CARF, TTC33, EVA1A, ZNF354A, CLK4, TFCP2,
CLECL1, MTF2, PCDHB12, FASTKD3, FEM1C, KIF14, AC005822.1, EIF4EP2, RP11-597D13.7, SLC25A43, AGK, BORA, SNRNP48, C10orf88, ZNF326, FAR1, FNBP1L, RTN4IP1, DCAF17, TIA1, TSN, NIPA2, WDSUB1, RADX, ATG5,
ZNF670, TUBGCP5, RGPD3, RP11-347C12.1, UBA3, TRMT1L, CCDC178, RP11-2H8.3, CASD1, MED7, FBXL4, SIRT1, RP11-159H20.3, NRG4, POT1, C1GALT1C1, TRIM34, ZBED4, UBTD2, SMC6, AP3B1, KLRB1, CPOX, CBLL1, NHLRC2,
DNAAF2, ZNF182, ECEL1P2, PHF10, ABCA11P, CAPZA3, PAN3, FANCC, USP13, GLYATL2, TTC32, GUF1, SLC9C2, S100PBP, ZNF215, ZFAND4, ZNF655, SMARCAD1, RAB14, GPR180, KLHL12, DCLRE1A, FBXO3, MARCHF5, CNOT6,
HNRNPLL, CGGBP1, TMEM260, EZH2, INTS6L, RP11-420K14.6, CAAP1, SERP1, REV1, SFPQ, MARCHF7, YTHDC2, FBXO30, ASB4, ENOPH1, GNRHR2, PURG, MAPK8, WDR36, PP2D1, B3GLCT, UFM1, CMTR2, STXBP3, KCNIP4,
MBTD1, TXNDC9, MSANTD2, RABGGTB, ALG13, AZIN1, ZBTB26, GRSF1, HSPA4, AC018892.9, RNF138, RP1-102E24.6, SLAIN2, VNN3P, PTAR1, HNRNPA3P5, PCDHB11, BMI1, WHAMMP2, DDHD2, MTBP, PAFAH1B1, CECR2, PPP4R1L, GAPDHP29,
RNF141, RAPGEF4, TAS2R20, CERT1, JRKL, UBE2G1, RRAGC, KRT18P3, CEP85L, GPD2, ZNF24, ABCD1P2, GNAQ, CHML, ZNF92, TCEANC, RBM41, FKBP4P6, RASA2, TMEM184C, CTSO, DLAT, KIFBP, SOCS4, SLC16A9,
EFCAB7, FANCD2P2, FMR1, FAM76A, LKAAEAR1, SPAST, LRRC40, PSMC1P2, CCDC82, YES1, CAPN7, MTND4P26, ARL6IP6, ZNF93, ENPP4, CCNJ, PPP6R3, AP1AR, RBM27, FAM47E, ADAM22, GZF1, ZDHHC17, KRT8P42, IFNW1,
BLZF1, ZNF700, SH2D1B, KRIT1, PAXBP1, COG3, RPRD1A, ZMYM6, C2CD5, ZMYM2, ZNF300, TSEN15, PGBD1, IPO11, IGKV1D-42, GXYLT1, CCDC117, TARBP1, NUDT21, PRPF39, C4orf46, ZNRF2, FAM151B, DCUN1D1, TBC1D23,
KIF21A, LRRC34, NDC1, EID2, UBA6, TTC14, ZSCAN12, FAM76B, AGL, RP11-255H23.2, PPP2R5E, TENT2, ZNF134, DDX17, MTX3, ABHD13, SRSF10, ZNF146, ALG6, CPSF6, PCMTD1, CLDN12, ATG4C, RP11-512M8.5, INTS2

Transcription factor: NRF1 (nuclear respiratory factor 1)
